16518402-SuppTable3
Homo sapiens, Harmonizome dataset GeneSigDB Published Gene Signatures

Study: PMID:16518402
Link: http://genesigdb.org/genesigdb/signaturedetail.jsp?signatureId=16518402-SuppTable3
Set type: PubMedID
Association: gene-PubMedID associations by PubMedID of publication reporting gene signature
Measurement: association by data aggregation

Genes (39):
H2AZ1, PER1, NOTCH4, AMPD2, DBI, PPID, CLNS1A, TOP1, XPO7, PRKDC, ELK1, E2F1, NTHL1, POLD2, SMAD7, MSN, RIDA, LBR, MCM7, SRM, MDM2, SLC4A2, PTEN, INSR, HMOX1,
BLK, POLR3D, HERPUD1, TCIRG1, APP, RPS19, TOMM20, IL11RA, NOP2, MYBL2, NHERF2, FXN, HIF1A, PSEN2
